microRNA set: positive regulation of mononuclear cell proliferation (GO:0032946)
Species: Rattus norvegicus
Database: miEAA, GO Annotations indirect mature

microRNAs (1):
- rno-miR-98-5p
